Organism: Homo sapiens
Source: Enrichr library GeneSigDB
Set type: gene signatures transcribed from tables of published papers
Resource: https://pubmed.ncbi.nlm.nih.gov/22110038/

Genes (19):
- AC007279.2
- ACTN4 (actinin alpha 4)
- AHNAK (AHNAK nucleoprotein)
- AKR7A2 (aldo-keto reductase family 7 member A2)
- CCND2 (cyclin D2)
- CD68 (CD68 molecule)
- CPLX1 (complexin 1)
- CPM (carboxypeptidase M)
- CST3 (cystatin C)
- EVI2B (ecotropic viral integration site 2B)
- HAL (histidine ammonia-lyase)
- IL2RG (interleukin 2 receptor subunit gamma)
- LRRC8C (leucine rich repeat containing 8 VRAC subunit C)
- PBX3 (PBX homeobox 3)
- PLOD2 (procollagen-lysine,2-oxoglutarate 5-dioxygenase 2)
- PRDX5 (peroxiredoxin 5)
- SERINC1 (serine incorporator 1)
- STK3 (serine/threonine kinase 3)
- TM7SF3 (transmembrane 7 superfamily member 3)

Gene set: 15843827-TableS13
Study: PMID:15843827
